Organism: Homo sapiens
Source: ChEA3 tissue library, adipose
Content: genes co-expressed with the factor in samples of this tissue

Co-expressed genes (300):
TXNRD3 PHLDB3 ZNF777 TIGD6 TYW2 ALKBH4 ADCK2 PUS7 CCDC28B ZNF473 RTEL1 BTRC MIOS DPH5 DCUN1D5 PPP6R2 BORCS8-MEF2B PNO1 YDJC TFIP11 DEDD2 DARS2 GTF2H1 C15orf61 CERK
ARFIP2 TAF1A SDE2 ZNF696 TMT1B TOP6BL TOP3A AC006486.9 PMS2P4 GYPE TMEM165 VPS9D1 ADAMTSL5 PTGES2 SLC36A4 RNLS USP32 MRTO4 TRUB1 FEZF2 TXNL4A GSR SNTB1 AMACR EEF2KMT
ST6GALNAC4 NUDT4B NUDT4P2 LRPAP1 YRDC AREG HACD1 A1BG RCOR1 PPP1R3F IPPK SYN1 SUGCT HCCS GMPR NAF1 RAP1GDS1 RP11-1070B7.3 ZSCAN12 RP1-179P9.3 TP53RK ELP4 GCDH RRP7A PRELID3B
H2BC7 PHTF1 ACP4 AL109923.1 MVB12B COX18 CTD-2647E9.1 LRP8 EIPR1 RP11-1074O12.1 ZNF771 RP11-114M5.1 GCAT PSME4 RPL5P22 RPL37AP1 RPS6KC1 RP11-162A23.5 AP2A1 RBMS2P1 CTD-3148I10.9 POLR1B RP11-349N19.2 VPS26BP1 AC104389.2
RHOQP2 KLF1 ADIPOR1P2 AEN B4GALT7 HYAL3 MTCO1P53 EIF2S2P4 AC104389.1 HMGN2P46 ATG16L1 HNRNPA3P3 XKR5 DEAF1 CLPB SNX29P2 OLA1P2 WASF1 ANKRD54 ZSCAN20 GYPB COP1 DDX31 JMJD4 AP1S1
CCDC83 FAAP24 ZNF212 APBB1 SEC23B CCT3 LRRC41 EVC2 CDKN2D TTLL11 NDUFAF6 GUCD1 GLB1L TMED1 NME1 CLTCL1 NHEJ1 WDR70 PTK2B RASL10B ATP5MF-PTCD1 AAGAB SNPH ADGRG5 LARS2
STK17B H4C5 PCYT2 VCP RPL32P29 ANKRD13B OGFOD1 ATAD3A RP11-598P20.3 ZBTB43 GTF3C6 CCDC167 TMEM183A ZNF830 METAP1 ARMC6 PSME3 REPS1 RNASEH2A XPNPEP2 JMJD6 PLEKHH3 DDX49 UTP11 ABCF2
DNAAF2 H2BC15 TNPO1 PRPF4 RMC1 CTD-2349B8.1 PUSL1 ZNF229 KIAA1549 SLMAP ZNF74 PPAN GNL3L RPL30P14 SPATA22 ZXDA FBXO30 RPS19 PLEKHJ1 RPS3AP44 CDK5 GPHN C1QBP TRAF7 MLH1
HPS6 PSMD10 NUP133 RPP40 POLR3D NCR3LG1 SMG8 TLCD1 MFN2 PLRG1 SAP30 EVA1B TM9SF1 FARSA FDXR TRIM27 VPS37D FRRS1 ESRRA RDH11 WDR3 PTPRG MARS2 CDKN1A GLIS1
XPR1 TTLL12 CENPBD2P MON1A CCDC134 DNAJA3 RP11-545A16.3 RRP36 PTGER2 CREB3 DNAI3 YARS2 KCTD5 GART TARBP2 TZMP1 LPIN1 URB1 STK32C SEC23A ISOC2 LCN15 PRPSAP2 SNAP47 MRPL17
EVI5L BZW1P2 UQCRC1 RPS2P32 TG PARS2 FASTKD5 SIRAL1 TIGD5 TMEM223 INTS13 PACSIN3 ZNF282 FANCE AC068533.7 DDX54 VANGL1 SP140L VAX2 DRP2 RP11-104C4.6 PDSS1 SESN2 SPHK2 SCFD2
TTI1 TRAF4 ASCC3 UBE3C WDR25 SLC25A15 AC007325.2 ALKBH1 POLR3B TRIM32 TMX2P1 LEO1 URB2 RP11-677N16.1 ECSIT TWF2 KLF12 NIPSNAP1 UBASH3B CCNG1 TRIM37 ALDH1B1 PITPNM1 KLHL18 THAP11

Transcription factor: ARNTL (basic helix-loop-helix ARNT like 1)
